# gamma-aminobutyric acid reuptake (GO:0051936)

Organism: Homo sapiens
Source: miEAA, GO Annotations indirect mature

microRNAs (14):
- hsa-miR-151a-5p
- hsa-miR-151b
- hsa-miR-1538
- hsa-miR-211-3p
- hsa-miR-335-5p
- hsa-miR-342-3p
- hsa-miR-421
- hsa-miR-4285
- hsa-miR-4709-5p
- hsa-miR-4745-3p
- hsa-miR-4779
- hsa-miR-548e-5p
- hsa-miR-665
- hsa-miR-7845-5p
